Structure: P11.aaap
Species: Caenorhabditis elegans
Database: WormBase anatomy annotations
Description: post-embryonic cell of pedigree P11.aaap
Identifier: WBbt:0007227
Parent terms: is a apoptotic cell; is a post-embryonic cell

Genes expressed here (3):
- pag-3 (Zinc finger protein GFI1 homolog pag-3): WBPaper00005229
- ceh-20 (Homeobox protein ceh-20): WBPaper00027049
- mab-5 (Homeobox protein mab-5): WBPaper00001798
